GO0005657 replication fork
Homo sapiens, miEAA, miRWalk GO mature

microRNAs (63):
- hsa-miR-215-5p
- hsa-miR-150-5p
- hsa-miR-9-5p
- hsa-miR-21-5p
- hsa-let-7d-5p
- hsa-miR-484
- hsa-miR-301b-3p
- hsa-miR-16-5p
- hsa-let-7a-5p
- hsa-miR-127-3p
- hsa-miR-185-5p
- hsa-miR-192-5p
- hsa-miR-380-5p
- hsa-miR-132-3p
- hsa-miR-615-3p
- hsa-miR-29b-3p
- hsa-miR-324-5p
- hsa-miR-125a-5p
- hsa-miR-1-3p
- hsa-miR-222-3p
- hsa-miR-221-3p
- hsa-miR-191-5p
- hsa-miR-26a-5p
- hsa-miR-124-3p
- hsa-miR-335-5p
- hsa-miR-25-3p
- hsa-miR-454-3p
- hsa-miR-126-3p
- hsa-miR-485-5p
- hsa-miR-342-3p
- hsa-miR-320a-3p
- hsa-miR-146a-5p
- hsa-let-7b-5p
- hsa-miR-138-5p
- hsa-miR-155-5p
- hsa-miR-1285-3p
- hsa-miR-24-3p
- hsa-miR-328-3p
- hsa-miR-504-5p
- hsa-miR-612
- hsa-miR-125b-5p
- hsa-miR-339-5p
- hsa-miR-7-5p
- hsa-miR-140-5p
- hsa-miR-214-3p
- hsa-miR-148a-3p
- hsa-miR-152-3p
- hsa-miR-1260b
- hsa-miR-101-3p
- hsa-miR-10b-5p
- hsa-miR-100-5p
- hsa-miR-30d-5p
- hsa-miR-27a-3p
- hsa-miR-148b-3p
- hsa-miR-15a-5p
- hsa-miR-30b-5p
- hsa-miR-193b-3p
- hsa-miR-10a-5p
- hsa-miR-605-5p
- hsa-miR-877-3p
- hsa-miR-149-5p
- hsa-miR-608
- hsa-miR-34a-5p
